Organism: Homo sapiens
Source: Human Phenotype Ontology gene annotations

Genes with this phenotype in their diseases (66):
- APCDD1 (APC down-regulated 1): hypotrichosis 1 (OMIM:605389); Hypotrichosis simplex (ORPHA:55654, very frequent)
- COL17A1 (collagen type XVII alpha 1 chain): Intermediate generalized junctional epidermolysis bullosa (ORPHA:79402, very frequent)
- LIPH (lipase H): hypotrichosis 7 (OMIM:604379, 3/3); Hypotrichosis simplex (ORPHA:55654, very frequent); Woolly hair (ORPHA:170, occasional)
- KLHL24 (kelch like family member 24): epidermolysis bullosa simplex 6, generalized, with scarring and hair loss (OMIM:617294)
- HRURF (HR upstream open reading frame): hypotrichosis 4 (OMIM:146550, 3/4)
- LEF1 (lymphoid enhancer binding factor 1): Ectodermal dysplasia 17 with or without limb malformations (OMIM:621224, 1/3)
- LRP6 (LDL receptor related protein 6): Autosomal dominant hypohidrotic ectodermal dysplasia (ORPHA:1810, very frequent)
- ST14 (ST14 transmembrane serine protease matriptase): autosomal recessive congenital ichthyosis 11 (OMIM:602400, 1/1)
- FGFR1 (fibroblast growth factor receptor 1): Normosmic congenital hypogonadotropic hypogonadism (ORPHA:432, very frequent)
- DUSP6 (dual specificity phosphatase 6): Normosmic congenital hypogonadotropic hypogonadism (ORPHA:432, very frequent)
- CLDN1 (claudin 1): Neonatal ichthyosis-sclerosing cholangitis syndrome (ORPHA:59303, very frequent)
- HS6ST1 (heparan sulfate 6-O-sulfotransferase 1): Normosmic congenital hypogonadotropic hypogonadism (ORPHA:432, very frequent)
- EDARADD (EDAR associated via death domain): ectodermal dysplasia 11B, hypohidrotic/hair/tooth type, autosomal recessive (OMIM:614941); Autosomal dominant hypohidrotic ectodermal dysplasia (ORPHA:1810, very frequent)
- SPRY4 (sprouty RTK signaling antagonist 4): Normosmic congenital hypogonadotropic hypogonadism (ORPHA:432, very frequent)
- SOX18 (SRY-box transcription factor 18): Hypotrichosis-lymphedema-telangiectasia-renal defect syndrome (ORPHA:69735, very frequent)
- KDF1 (keratinocyte differentiation factor 1): Autosomal dominant hypohidrotic ectodermal dysplasia (ORPHA:1810, very frequent)
- CDH3 (cadherin 3): EEM syndrome (ORPHA:1897, very frequent)
- FGF17 (fibroblast growth factor 17): Normosmic congenital hypogonadotropic hypogonadism (ORPHA:432, very frequent)
- PROK2 (prokineticin 2): Normosmic congenital hypogonadotropic hypogonadism (ORPHA:432, very frequent)
- CST6 (cystatin E/M): ectodermal dysplasia 15, hypohidrotic/hair type (OMIM:618535, 2/2)
- KISS1R (KISS1 receptor): Normosmic congenital hypogonadotropic hypogonadism (ORPHA:432, very frequent)
- AHSG (alpha 2-HS glycoprotein): Alopecia-intellectual disability syndrome (ORPHA:2850, very frequent)
- EDA (ectodysplasin A): X-linked hypohidrotic ectodermal dysplasia (ORPHA:181, very frequent); X-linked hypohidrotic ectodermal dysplasia (OMIM:305100, 1/1)
- JUP (junction plakoglobin): Naxos disease (OMIM:601214)
- AXIN2 (axin 2): oligodontia-cancer predisposition syndrome (OMIM:608615, 1/5)
- EMX2 (empty spiracles homeobox 2): Normosmic congenital hypogonadotropic hypogonadism (ORPHA:432, very frequent)
- LMNA (lamin A/C): Atypical Werner syndrome (ORPHA:79474, very frequent)
- PROKR2 (prokineticin receptor 2): Normosmic congenital hypogonadotropic hypogonadism (ORPHA:432, very frequent)
- DSC3 (desmocollin 3): hereditary hypotrichosis with recurrent skin vesicles (OMIM:613102, 4/4)
- WDR11 (WD repeat domain 11): Normosmic congenital hypogonadotropic hypogonadism (ORPHA:432, very frequent)
- FGF8 (fibroblast growth factor 8): Normosmic congenital hypogonadotropic hypogonadism (ORPHA:432, very frequent)
- WNT10A (Wnt family member 10A): Schopf-Schulz-Passarge syndrome (OMIM:224750, 1/1); tooth agenesis, selective, 4 (OMIM:150400, 6/9); odonto-onycho-dermal dysplasia (OMIM:257980, 5/8)
- SNRPE (small nuclear ribonucleoprotein polypeptide E): Hypotrichosis simplex (ORPHA:55654, very frequent)
- KRT25 (keratin 25): Woolly hair (ORPHA:170, occasional)
- KANK2 (KN motif and ankyrin repeat domains 2): wooly hair-palmoplantar keratoderma syndrome (OMIM:616099, 7/7)
- CYP17A1 (cytochrome P450 family 17 subfamily A member 1): 46,XY difference of sex development due to isolated 17,20-lyase deficiency (ORPHA:90796, very frequent)
- EDAR (ectodysplasin A receptor): Autosomal dominant hypohidrotic ectodermal dysplasia (ORPHA:1810, very frequent)
- GNRHR (gonadotropin releasing hormone receptor): Normosmic congenital hypogonadotropic hypogonadism (ORPHA:432, very frequent)
- KISS1 (KiSS-1 metastasis suppressor): Normosmic congenital hypogonadotropic hypogonadism (ORPHA:432, very frequent)
- TAC3 (tachykinin precursor 3): Normosmic congenital hypogonadotropic hypogonadism (ORPHA:432, very frequent)
- LPAR6 (lysophosphatidic acid receptor 6): Hypotrichosis simplex (ORPHA:55654, very frequent); Woolly hair (ORPHA:170, occasional)
- LAMC2 (laminin subunit gamma 2): Intermediate generalized junctional epidermolysis bullosa (ORPHA:79402, very frequent)
- ZBTB20 (zinc finger and BTB domain containing 20): Primrose syndrome (OMIM:259050, 7/8)
- CYB5A (cytochrome b5 type A): 46,XY difference of sex development due to isolated 17,20-lyase deficiency (ORPHA:90796, very frequent)
- TRAF6 (TNF receptor associated factor 6): Autosomal dominant hypohidrotic ectodermal dysplasia (ORPHA:1810, very frequent)
- BCS1L (BCS1 ubiquinol-cytochrome c reductase complex chaperone): Björnstad syndrome (ORPHA:123, very frequent)
- FMR1 (fragile X messenger ribonucleoprotein 1): Xq27.3q28 duplication syndrome (ORPHA:261483, frequent)
- RPL21 (ribosomal protein L21): Hypotrichosis simplex (ORPHA:55654, very frequent)
- ITGB4 (integrin subunit beta 4): Intermediate generalized junctional epidermolysis bullosa (ORPHA:79402, very frequent)
- GNRH1 (gonadotropin releasing hormone 1): Normosmic congenital hypogonadotropic hypogonadism (ORPHA:432, very frequent)
- KRT71 (keratin 71): Woolly hair (ORPHA:170, occasional)
- TP63 (tumor protein p63): ankyloblepharon-ectodermal defects-cleft lip/palate syndrome (OMIM:106260, 3/3)
- KRT74 (keratin 74): Woolly hair (ORPHA:170, occasional)
- NSMF (NMDA receptor synaptonuclear signaling and neuronal migration factor): Normosmic congenital hypogonadotropic hypogonadism (ORPHA:432, very frequent)
- CTSC (cathepsin C): Papillon-Lefèvre syndrome (ORPHA:678, occasional)
- KRT85 (keratin 85): ectodermal dysplasia 4, hair/nail type (OMIM:602032, 8/8)
- LAMB3 (laminin subunit beta 3): Intermediate generalized junctional epidermolysis bullosa (ORPHA:79402, very frequent)
- LSS (lanosterol synthase): Alopecia-intellectual disability syndrome (ORPHA:2850, very frequent); Hypotrichosis simplex (ORPHA:55654, very frequent); hypotrichosis 14 (OMIM:618275, 2/6)
- TACR3 (tachykinin receptor 3): Normosmic congenital hypogonadotropic hypogonadism (ORPHA:432, very frequent)
- LAMA3 (laminin subunit alpha 3): Intermediate generalized junctional epidermolysis bullosa (ORPHA:79402, very frequent)
- DSG4 (desmoglein 4): Hypotrichosis simplex (ORPHA:55654, very frequent)
- EDA2R (ectodysplasin A2 receptor): X-linked hypohidrotic ectodermal dysplasia (ORPHA:181, very frequent)
- CHD7 (chromodomain helicase DNA binding protein 7): Normosmic congenital hypogonadotropic hypogonadism (ORPHA:432, very frequent)
- ITGB6 (integrin subunit beta 6): Alopecia-intellectual disability syndrome (ORPHA:2850, very frequent)
- CHD6 (chromodomain helicase DNA binding protein 6): Hallermann-Streiff syndrome (ORPHA:2108, very frequent)
- NHLH2 (nescient helix-loop-helix 2): Normosmic congenital hypogonadotropic hypogonadism (ORPHA:432, very frequent)

Phenotype: Sparse body hair
Sparseness of the body hair.
Identifier: HP:0002231
Synonyms: Limited body hair; Little body hair; Sparse to absent body hair
Parent terms: is a Sparse hair
